Set: cholesterol
Species: Homo sapiens
Database: Enrichr library Enrichr Users Contributed Lists 2020
Set type: gene lists contributed by users
Resource: https://maayanlab.cloud/Enrichr

Genes (38):
BAG6, MBTPS1, SREBF1, INSIG1, APOE, FURIN, LDLR, CCR2, MAPK1, MTTP, TFRC, LEP, LRP1, APOA1, AKT1, LPL, SORT1, HMGCR, LRP8, VEGFA, CD81, ABCG8, SREBF2, EGF, CASP3,
TNFRSF1A, ECD, SP1, TG, APLP2, ABCA1, PCSK9, OSM, CD36, CNBP, VLDLR, TF, APOB
